TMC1 (Homo sapiens): relations recorded in curated interaction databases

TMC1 interacts with CAND1 (IntAct/BioGRID) [PMID 21145461]; CIB2 (BioGRID) [PMID 33961781]; COPS5 (IntAct/BioGRID) [PMID 21145461]; CTBP2 (BioGRID) [PMID 30585266]; DCAF4 (BioGRID) [PMID 30945288]; GABARAPL2 (IntAct) [PMID 20562859]; H2BC21 (IntAct/BioGRID) [PMID 30021884]; H2BC9 (IntAct/BioGRID) [PMID 30021884]; PTPRE (IntAct/BioGRID) [PMID 28330616].